mir-9
Sus scrofa, miEAA, miRBase Family precursor

microRNAs (3):
ssc-mir-9-2, ssc-mir-9-3, ssc-mir-9-1
